GO term: RNA polymerase II core promoter sequence-specific DNA binding
Species: Xenopus tropicalis
Database: Gene Ontology annotations
Description: Binding to a DNA sequence that is part of the core promoter of a RNA polymerase II-transcribed gene.
Identifier: GO:0000979
Parent terms: is a RNA polymerase II transcription regulatory region sequence-specific DNA binding; is a core promoter sequence-specific DNA binding
Aspect: molecular function
Evidence codes: IBA biological aspect of ancestor

Genes annotated directly (1):
- gtf2b (general transcription factor 2B): enables, IBA
